Relations of Homo sapiens NFASC in curated interaction databases, through Pathway Commons

NFASC interacts with ABI1 (IntAct/BioGRID) [PMID 32296183]; ABI2 (IntAct/BioGRID) [PMID 32296183]; ABL1 (IntAct) [PMID 17474147]; ANK1 (HPRD) [PMID 9804856]; CNTNAP1 (HPRD) [PMID 11839274]; CRK (IntAct) [PMID 17474147]; DCX (HPRD) [PMID 12223548]; FYN (IntAct) [PMID 17474147]; GRB2 (IntAct) [PMID 17474147]; HNRNPL (BioGRID) [PMID 28611215]; MAPT (IntAct) [PMID 35063084]; NCK1 (IntAct) [PMID 17474147]; NRCAM (HPRD) [PMID 11724816]; RIGI (BioGRID) [PMID 32513696]; RNF123 (BioGRID) [PMID 29676528]; RNF4 (BioGRID) [PMID 29180619]; SCN1B (HPRD) [PMID 11470829]; SCNN1B (HPRD) [PMID 11470829]; SDCBP (HPRD) [PMID 11152476]; SDCBP2 (HPRD) [PMID 11152476]; TNR (HPRD) [PMID 9722619]; UNC13B (HPRD) [PMID 11470829].